SMAD1 (Homo sapiens): relations recorded in curated interaction databases

SMAD1 interacts with ABCB6 (BIND) [PMID 15761153]; ACTL6A (BioGRID) [PMID 27703004]; ACVR1 (BioGRID/HPRD) [PMID 9748228, 10652350, 28847510]; ACVRL1 (BioGRID) [PMID 19592636, 34157307]; AKR1B1 (BIND/IntAct/BioGRID/HPRD) [PMID 15231748]; ANKRD27 (BIND/IntAct/BioGRID) [PMID 15231748]; AP2A2 (IntAct/BioGRID/HPRD) [PMID 15231748]; APC (IntAct/BioGRID) [PMID 24412244]; APP (BioGRID) [PMID 21832049]; AR (IntAct/BioGRID/HPRD) [PMID 17183365, 23734213]; ARHGEF25 (BIND) [PMID 15761153]; ARHGEF6 (BIND/HPRD) [PMID 15761153]; ARHGEF7 (BIND) [PMID 15761153]; ARL13B (BIND) [PMID 15761153]; ARL4D (BIND/HPRD) [PMID 15761153]; ARL5A (BIND) [PMID 15761153]; ASH2L (BioGRID) [PMID 27703004]; AXIN2 (IntAct/BioGRID) [PMID 24412244]; BCL7B (BioGRID) [PMID 27703004]; BMPR1A (IntAct/BioGRID/HPRD) [PMID 9136927, 11438941, 24412244]; BTBD2 (BIND/HPRD) [PMID 15761153]; BTG2 (HPRD) [PMID 15542835]; BTN1A1 (BIND) [PMID 15761153]; BUB1 (IntAct/BioGRID) [PMID 24412244]; CAMSAP1 (BIND/IntAct/BioGRID) [PMID 15231748].
SMAD1 interacts with CBX4 (BIND) [PMID 15231748]; CCNC (IntAct) [PMID 19914168]; CCND1 (IntAct/BioGRID) [PMID 24412244]; CCNT1 (IntAct) [PMID 19914168]; CDK7 (BioGRID) [PMID 19914168]; CDK8 (IntAct/BioGRID) [PMID 19914168]; CDK9 (IntAct/BioGRID) [PMID 19914168]; CHMP3 (BIND/IntAct/BioGRID/HPRD) [PMID 15231748]; CILK1 (IntAct/BioGRID/HPRD) [PMID 15231748]; COL4A1 (HPRD) [PMID 14732718]; CPNE3 (BioGRID) [PMID 24981860]; CREBBP (BioGRID/HPRD) [PMID 10673036, 11239394, 33323411]; CTDSP1 (IntAct/DIP) [PMID 16882717]; CTDSP2 (IntAct/DIP) [PMID 16882717]; CTDSPL (IntAct/DIP) [PMID 16882717]; CTNNA1 (IntAct/BioGRID) [PMID 24412244]; CXXC1 (BioGRID) [PMID 27703004]; DACH1 (BioGRID) [PMID 28205554]; DDX5 (IntAct/DIP) [PMID 18548003]; DGCR2 (BioGRID) [PMID 33961781]; DLC1 (IntAct/BioGRID) [PMID 24412244]; DNMT3L (BioGRID) [PMID 24952347]; DROSHA (IntAct/DIP) [PMID 18548003]; DUSP12 (HPRD) [PMID 15761153]; DVL1 (BioGRID) [PMID 12650946, 16621789].
SMAD1 interacts with ECSIT (HPRD) [PMID 14633973]; EIF2AK4 (BIND/HPRD) [PMID 15761153]; ELP3 (BIND) [PMID 15761153]; ENG (IntAct/BioGRID) [PMID 31540324]; EP300 (BioGRID/HPRD) [PMID 10205054, 10673036, 16613856, 20851880, 22365546]; EPN2 (IntAct/BioGRID) [PMID 32296183]; ERBB2 (IntAct/BioGRID) [PMID 24412244]; ERBIN (BioGRID/HPRD) [PMID 12650946]; EWSR1 (BIND/IntAct/HPRD) [PMID 15231748, 20211142]; EZH2 (BioGRID) [PMID 30779601]; FAM83G (IntAct) [PMID 29789297]; FBXL12 (BIND/HPRD) [PMID 15761153]; FBXO24 (BIND) [PMID 15761153]; FBXO3 (BIND) [PMID 15761153]; FBXO30 (BIND) [PMID 15761153]; FBXO44 (BIND) [PMID 15761153]; FBXW5 (BIND) [PMID 15761153]; FBXW7 (IntAct/BioGRID) [PMID 24412244]; FHL5 (BIND/HPRD) [PMID 15761153]; FOXG1 (BioGRID/HPRD) [PMID 11387330]; FOXO3 (BioGRID) [PMID 17289590]; FRZB (IntAct/BioGRID) [PMID 21900206]; GCN1 (BIND) [PMID 15231748]; GDF6 (HPRD) [PMID 15246821]; GLI3 (IntAct/BioGRID/HPRD) [PMID 9843199, 25241761].
SMAD1 interacts with GMEB1 (BIND/IntAct/BioGRID/HPRD) [PMID 15231748]; GP9 (BioGRID) [PMID 33961781]; GPR75 (HPRD) [PMID 15761153]; GSC (BIND/HPRD) [PMID 15761153]; GSK3B (IntAct/BioGRID) [PMID 18045539, 25241761]; GTF3C2 (BioGRID) [PMID 27703004]; GTF3C5 (BioGRID) [PMID 27703004]; HBP1 (BIND/IntAct/BioGRID/HPRD) [PMID 15231748]; HCFC1 (BioGRID) [PMID 27703004]; HDAC1 (BioGRID) [PMID 14699069]; HECW2 (BIND) [PMID 15231748]; HGS (BioGRID) [PMID 11094085]; HIPK2 (BioGRID/HPRD) [PMID 12874272]; HMGA2 (BioGRID) [PMID 18425117]; HOXA13 (HPRD) [PMID 16087734]; HOXA5 (IntAct/BioGRID) [PMID 20211142]; HOXC8 (BioGRID/HPRD) [PMID 10224145]; HOXD13 (HPRD) [PMID 16087734]; ID3 (BioGRID) [PMID 22884369]; ING2 (BIND/HPRD) [PMID 15761153]; INPP4A (BIND/IntAct/BioGRID/HPRD) [PMID 15231748]; IPO5 (BioGRID) [PMID 27703004]; IPO7 (BioGRID) [PMID 27703004]; IPO8 (IntAct) [PMID 17785517]; IRF2BP1 (IntAct/BioGRID) [PMID 15231748].
SMAD1 interacts with KAT2A (BioGRID) [PMID 15009097]; KAT2B (HPRD) [PMID 14500836]; KDM3B (IntAct/BioGRID) [PMID 24981860]; KDM6B (BioGRID) [PMID 20667911]; KMT2D (BIND/IntAct/BioGRID/HPRD) [PMID 15231748]; LEF1 (BioGRID/HPRD) [PMID 10890911, 15750622]; LEMD3 (BIND/IntAct/BioGRID/HPRD) [PMID 15231748, 15489854, 32296183, 33961781]; LMNA (BioGRID) [PMID 24623722]; MAGI2 (BIND) [PMID 15761153]; MAP2K3 (BIND/BioGRID) [PMID 15761153, 28205554]; MAPK1 (BioGRID/HPRD) [PMID 9335504, 17289590, 18045539, 19914168]; MAST4 (IntAct/BioGRID) [PMID 15231748]; MBD1 (BIND/HPRD) [PMID 15231748]; MECOM (BioGRID) [PMID 15849193]; MED14 (BioGRID) [PMID 27703004]; MED15 (IntAct/BioGRID) [PMID 12167862]; MED16 (BioGRID) [PMID 27703004]; MED17 (BioGRID) [PMID 27703004]; MED19 (BioGRID) [PMID 27703004]; MED20 (BioGRID) [PMID 27703004]; MED22 (BioGRID) [PMID 27703004]; MED24 (IntAct/BioGRID) [PMID 12167862]; MED25 (BioGRID) [PMID 27703004]; MED4 (BioGRID) [PMID 27703004]; MED6 (IntAct/BioGRID/HPRD) [PMID 12167862, 27703004].
SMAD1 interacts with MED9 (BioGRID) [PMID 27703004]; MEN1 (BioGRID/HPRD) [PMID 12649288, 27703004]; MGA (IntAct/BioGRID) [PMID 15231748]; MLH1 (IntAct/BioGRID) [PMID 24412244]; MLH3 (IntAct/BioGRID) [PMID 24412244]; MRTFB (BIND/IntAct/BioGRID) [PMID 15231748]; MSH2 (IntAct/BioGRID) [PMID 24412244]; MUTYH (IntAct/BioGRID) [PMID 24412244]; NAA20 (BIND) [PMID 15761153]; NAT9 (BIND/HPRD) [PMID 15761153]; NCOA6 (BioGRID) [PMID 27703004]; NEDD4 (BIND/IntAct/BioGRID) [PMID 15231748, 21308777]; NEDD9 (IntAct/BioGRID/HPRD) [PMID 11118211, 15231748]; NEUROG1 (BioGRID/HPRD) [PMID 11239394]; NFE2L2 (IntAct/BioGRID) [PMID 32911434]; NKX3-2 (BioGRID) [PMID 14612411]; NOTCH2 (BIND/IntAct/BioGRID/HPRD) [PMID 15231748]; NRAS (IntAct/BioGRID) [PMID 24412244]; NUP214 (BioGRID) [PMID 17289590]; OAZ1 (BioGRID) [PMID 11571290]; OAZ3 (BioGRID) [PMID 11438941]; OPTN (IntAct) [PMID 32814053]; OSBPL3 (BIND) [PMID 15761153]; PAK1 (BIND/HPRD) [PMID 15761153]; PARD3 (BioGRID) [PMID 12650946].
SMAD1 interacts with PAX6 (BioGRID) [PMID 17251190]; PDGFRL (IntAct/BioGRID) [PMID 24412244]; PIAS1 (IntAct/BioGRID/HPRD) [PMID 15231748]; PIAS4 (IntAct/BioGRID/HPRD) [PMID 12904571, 15231748]; PIGQ (BIND/IntAct/BioGRID/HPRD) [PMID 15231748]; PKHD1 (BioGRID) [PMID 12650946]; PLEKHB1 (BIND/HPRD) [PMID 15761153]; POLR2J2 (BIND) [PMID 15761153]; PPM1A (BioGRID) [PMID 22588298]; PREB (BIND/HPRD) [PMID 15761153]; PRELID3A (HPRD) [PMID 15231748]; PSMB4 (BIND/IntAct/BioGRID/HPRD) [PMID 11438941, 11571290, 12097147, 15231748, 32296183]; PSMD1 (BIND/IntAct/BioGRID) [PMID 15231748]; PSMD11 (IntAct/BioGRID/HPRD) [PMID 15231748]; PTPN12 (IntAct/BioGRID) [PMID 24412244]; PUM1 (BIND/IntAct/BioGRID/HPRD) [PMID 15231748]; RAB2B (BIND/HPRD) [PMID 15761153]; RAB30 (BIND/HPRD) [PMID 15761153]; RAB34 (BIND/HPRD) [PMID 15761153]; RAB38 (BIND/HPRD) [PMID 15761153]; RAB3B (BIND/HPRD) [PMID 15761153]; RAB6B (BIND/HPRD) [PMID 15761153]; RAC2 (BIND/HPRD) [PMID 15761153]; RALGPS2 (BIND) [PMID 15761153]; RAN (BIND/HPRD) [PMID 15761153].
SMAD1 interacts with RAP2A (BIND/HPRD) [PMID 15761153]; RAPSN (BIND) [PMID 15761153]; RASD2 (BIND/HPRD) [PMID 15761153]; RASL12 (BIND/HPRD) [PMID 15761153]; RFX1 (BIND/IntAct/BioGRID/HPRD) [PMID 15231748]; RGS3 (BIND) [PMID 15761153]; RHEBL1 (BIND/HPRD) [PMID 15761153]; RHOBTB1 (BIND) [PMID 15761153]; RHOG (BIND/HPRD) [PMID 15761153]; RNF138 (BIND) [PMID 15761153]; RNF14 (BIND) [PMID 15761153]; RPS27A (BIND/HPRD) [PMID 15761153]; RUNX1 (BioGRID) [PMID 10531362]; RUNX2 (BioGRID) [PMID 10531362, 10962029, 17215250, 20851880]; RUNX3 (BioGRID) [PMID 10531362]; SERF2 (HPRD) [PMID 15231748]; SF3B1 (BIND/IntAct/BioGRID/HPRD) [PMID 15231748]; SKI (BioGRID) [PMID 12426322, 12874272, 14699069]; SKIL (BIND/BioGRID/HPRD) [PMID 12426322]; SMAD2 (BioGRID) [PMID 9111321, 18729074, 28205554]; SMAD3 (BIND/BioGRID/HPRD) [PMID 9111321, 15761153, 18729074]; SMAD4 (BIND/IntAct/BioGRID/HPRD) [PMID 9111321, 9436979, 10531362, 11700304, 11779505, 12167862 and 12 more]; SMAD5 (BIND/IntAct/DIP/BioGRID/HPRD) [PMID 15231748, 18548003]; SMAD6 (IntAct/BioGRID/HPRD) [PMID 9256479, 9436979, 11483516, 12857866]; SMAD7 (BioGRID) [PMID 26555259].
SMAD1 interacts with SMARCE1 (BIND/IntAct/BioGRID/HPRD) [PMID 15231748]; SMURF1 (BIND/IntAct/BioGRID/HPRD) [PMID 14701756, 15221015, 15231748, 15761153, 15820682, 16611643 and 12 more]; SMURF2 (BIND/IntAct/DIP/BioGRID/HPRD) [PMID 11016919, 11158580, 14701756, 15221015, 15231748, 15761153 and 5 more]; SNIP1 (BioGRID/HPRD) [PMID 10887155]; SNRNP70 (IntAct/BioGRID/HPRD) [PMID 15231748]; SOX5 (BIND/IntAct/BioGRID/HPRD) [PMID 15231748]; SQSTM1 (BIND/HPRD) [PMID 15761153]; SS18L1 (IntAct/BioGRID) [PMID 20211142]; STARD13 (BIND/IntAct/BioGRID/HPRD) [PMID 15231748]; STAT3 (BioGRID/HPRD) [PMID 10205054]; STK11 (BioGRID) [PMID 28205554]; STUB1 (BIND/BioGRID/HPRD) [PMID 14701756, 15708501, 15761153, 21454478, 23344957]; SUV39H1 (HPRD) [PMID 15107829]; TAF1 (BioGRID) [PMID 27703004]; TAF3 (BioGRID) [PMID 27703004]; TAF5 (BioGRID) [PMID 27703004]; TAF6 (BioGRID) [PMID 27703004]; TAPT1 (BioGRID) [PMID 36370851]; TCF20 (BIND/BioGRID) [PMID 15231748, 20211142]; TET2 (BioGRID) [PMID 30404004]; TGFBR1 (HPRD) [PMID 9748228]; TGIF1 (BioGRID) [PMID 10199400]; TLR2 (IntAct/BioGRID) [PMID 24412244]; TMEM192 (BioGRID) [PMID 33961781]; TNNT1 (BIND/HPRD) [PMID 15761153].
SMAD1 interacts with TOB1 (BioGRID/HPRD) [PMID 11163184]; TOMM34 (HPRD) [PMID 15761153]; TP53 (BioGRID) [PMID 22588298]; TRIM35 (BIND) [PMID 15761153]; TRIP6 (BIND/HPRD) [PMID 15761153]; TTF1 (IntAct/BioGRID/HPRD) [PMID 15231748]; TTF2 (IntAct/BioGRID/HPRD) [PMID 15231748]; TUBA4A (IntAct) [PMID 17183365]; UBA52 (BIND/HPRD) [PMID 15761153]; UBB (HPRD) [PMID 15761153]; UBC (BioGRID/HPRD) [PMID 11438941, 15761153]; UBE2Z (BIND/HPRD) [PMID 15761153]; UBXN1 (BIND) [PMID 15761153]; UCHL3 (IntAct/BioGRID) [PMID 21453705]; UHMK1 (BIND) [PMID 15761153]; USP15 (BioGRID) [PMID 21947082, 22344298]; USP45 (BIND/HPRD) [PMID 15761153]; USP9X (BioGRID) [PMID 19135894, 33933467]; VAMP1 (BIND) [PMID 15761153]; VEPH1 (BIND/HPRD) [PMID 15761153]; WDR77 (BioGRID) [PMID 23734213]; WSB1 (BIND) [PMID 15761153]; WWOX (BIND) [PMID 15761153]; WWP1 (BioGRID) [PMID 15221015, 15359284]; WWP2 (BIND) [PMID 15761153].
SMAD1 interacts with XPC (IntAct/BioGRID/HPRD) [PMID 15231748]; XPO1 (BioGRID/HPRD) [PMID 12519765, 26673895]; YAP1 (IntAct/BioGRID) [PMID 19914168, 21685363]; YY1 (BioGRID) [PMID 12808092]; ZBTB44 (BIND/HPRD) [PMID 15231748]; ZCCHC12 (BioGRID) [PMID 18160706, 19416967]; ZDHHC3 (BIND/IntAct/BioGRID/HPRD) [PMID 15231748]; ZEB1 (BioGRID) [PMID 12743038]; ZEB2 (IntAct/BioGRID/HPRD) [PMID 10400677, 15231748, 22365546]; ZNF251 (BIND/IntAct/BioGRID) [PMID 15231748]; ZNF423 (BioGRID/HPRD) [PMID 10660046, 14630787]; ZNF510 (IntAct/BioGRID/HPRD) [PMID 15231748]; ZNF512B (BIND/IntAct/BioGRID) [PMID 15231748]; ZNF521 (BioGRID/HPRD) [PMID 14630787]; ZNF76 (BIND/IntAct/BioGRID/HPRD) [PMID 15231748]; ZNF8 (BIND/HPRD) [PMID 12370310, 15231748]; ZSCAN4 (BIND/IntAct/BioGRID/HPRD) [PMID 15231748].
SMAD1 is in a complex with CREBBP (CORUM) [PMID 10232991, 10673036, 11752591, 17719560]; EP300 (CORUM) [PMID 10205054, 10232991, 10673036, 11752591, 17719560]; OAZ1 (CORUM) [PMID 12097147]; PSMB4 (CORUM) [PMID 12097147]; SMAD4 (IntAct) [PMID 10232991, 10775259, 11752591, 14681455, 15871923, 16123801 and 1 more]; STAT3 (CORUM) [PMID 10205054, 10232991].